# potassium ion leak channel activity

Organism: Homo sapiens
Source: Harmonizome dataset GO Molecular Function Annotations 2025
Set type: molecular function
Association: gene-molecular function associations from curated gene annotations
Measurement: association by literature curation

Catalysis of the transport of a potassium ion across a membrane via a narrow pore channel that is open even in an unstimulated or 'resting' state. (Gene Ontology, GO_0022841)

Genes (16):
KCNK12 KCNK3 KCNK1 KCNK13 KCNK4 KCNK5 KCNK9 KCNK15 KCNK7 KCNK10 KCNK6 KCNK17 KCNK18 KCNK16 KCNK2 TMEM175

Link: http://amigo.geneontology.org/amigo/term/GO:0022841
